Relations of Homo sapiens IDI2-AS1 in curated interaction databases, through Pathway Commons

IDI2-AS1 interacts with VIM (IntAct/BioGRID) [PMID 30021884].